Factor: ZNF521 (zinc finger protein 521)
Species: Homo sapiens
Database: ChIP-Atlas target genes
Method: ChIP-seq peaks within 5 kb of the transcription start site, averaged over public experiments; at most 1,000 genes are listed

Genes ranked by mean peak score (188):
LOC102724652, CRYAA, RPEL1, FRG2C, COL23A1, GTPBP6, DUX4, CCDC200, USP17L22, USP17L20, CYP4F11, FCMR, STAT6, CASC3, FRG2, TEX19, GALR1, NPDC1, ENTPD2, CDON, MAN2B2, MTRNR2L1, PLEC, PARP10, RASD2,
NTN5, COL6A1, WNT7B, OPRL1, LKAAEAR1, LGR6, CT45A9, CT45A8, CT45A2, SPSB1, LINGO1, TLCD5, ST3GAL4, UBE2QL1, ARSA, SPRING1, RNFT2, PTK6, SPAAR, ADGRG1, FOXK1, CD300A, CDRT4, YBEY, TMEM98,
MCM3AP, BRD7, SH3BP4, ASGR2, RAB7B, OCA2, EXOC3L4, ZNF260, GCK, TBXA2R, C3, FSCN2, AGRN, FOXS1, IFNAR1, ZNF527, USP17L5, USP17L30, USP17L29, USP17L28, USP17L27, USP17L26, USP17L25, USP17L24, CCDC187,
PROZ, PCSK1N, TMEM114, ZNF383, TTYH1, MPP2, GAGE10, LOC100130520, CD300H, RTP5, MYEOV, KCNAB2, ESPNL, PXK, WASF2, GCNT2, JPH3, DDAH1, CCN1, BTN2A2, RALGDS, UPK3BL1, ADARB1, SPACA6, ZFP37,
PARVB, USP17L21, USP17L18, USP17L12, USP17L11, NTNG2, FNDC10, SLC26A11, SGSH, TMEM74B, PRLH, NRSN2, GAGE2C, GAGE2B, GAGE2A, EBF1, ZNF358, RASGRF1, ACTN2, WSCD1, CALY, PTPRU, GPR42, USP17L15, CHRNA7,
TAS1R2, IDS, SPDYE18, TRIM44, SHANK3, KCNAB3, CNTROB, CADM4, APOH, IPCEF1, GPR137, C2CD2, SIM2, DCHS1, ERRFI1, SLC6A6, POLR2J3, SSX4B, SSX4, CIC, UBE2I, MMP15, LRRC24, C8orf82, ZNF565,
ZNF146, SEPTIN9, UCN3, AHNAK2, ZNF790, EBI3, PLEKHO2, SOX8, LMF1, CA11, BCL2L14, THOC3, CASQ1, PLK5, MUC5AC, MESP1, ATP12A, ZFP36, PLEKHG2, LOC102725023, KIR2DS4, KIR2DS2, KIR2DL3, KIR2DL2, KIR2DL1,
ATXN7L2, DDTL, DDT, DICER1, PWWP2B, SERPINB9, CALML5, DLX2, CDH22, ZNF850, OPN4, ARFGEF2, RUNX2
